Organism: Homo sapiens
Source: Harmonizome dataset GO Biological Process Annotations
Set type: biological process
Association: gene-biological process associations from curated gene annotations
Measurement: association by literature curation

Genes (16):
CACNA1G, CACNA1H, CDK5, CDK5R2, CLTRN, DOC2B, GLRA1, PLB1, PLCB1, SCAMP5, STXBP1, SYT1, SYT7, SYT9, ZP3, ZP4

Gene list: positive regulation of calcium ion-dependent exocytosis
Any process that activates or increases the frequency, rate or extent of calcium ion-dependent exocytosis. (Gene Ontology, GO_0045956)
Link: http://amigo.geneontology.org/amigo/term/GO:0045956
